Structure: renal straight tubule
Species: Mus musculus
Database: Alliance of Genome Resources curated wild-type expression
Identifier: EMAPA:37489
Parent terms: is a renal tubule
Aspect: anatomical structure

Genes expressed here (1):
- Stxbp2 (syntaxin binding protein 2): (TS28, immunohistochemistry) PMID:10535319
